PMC7602737 F5
Homo sapiens, Enrichr library PFOCR Pathways 2023

Study: PMC7602737
Set type: genes read from a pathway figure of a published paper
Resource: https://pfocr.wikipathways.org/

Genes (18):
- ACACA (acetyl-CoA carboxylase alpha)
- ACADS (acyl-CoA dehydrogenase short chain)
- AKT1 (AKT serine/threonine kinase 1)
- CPT1A (carnitine palmitoyltransferase 1A)
- CSN2 (casein beta)
- FABP3 (fatty acid binding protein 3)
- FASN (fatty acid synthase)
- GHR (growth hormone receptor)
- IGF1 (insulin like growth factor 1)
- INSR (insulin receptor)
- LALBA (lactalbumin alpha)
- LPL (lipoprotein lipase)
- MTOR (mechanistic target of rapamycin kinase)
- OXT (oxytocin/neurophysin I prepropeptide)
- OXTR (oxytocin receptor)
- PARG (poly(ADP-ribose) glycohydrolase)
- PPARG (peroxisome proliferator activated receptor gamma)
- UGP2 (UDP-glucose pyrophosphorylase 2)
